Set: carney complex
Species: Homo sapiens
Database: Harmonizome dataset DISEASES Text-mining Gene-Disease Association Evidence Scores
Description: An autosomal dominant disease characterized by myxomas, spotty pigmentation of the skin and endocrine overactivity. (Human Disease Ontology, DOID_0050471)
Set type: disease
Association: gene-disease associations from automated text-mining of biomedical literature
Measurement: association by text-mining

Genes (69):
- PRKAR1A (protein kinase cAMP-dependent type I regulatory subunit alpha)
- AIP (AHR interacting HSP90 co-chaperone)
- PDE11A (phosphodiesterase 11A)
- MEN1 (menin 1)
- F10 (coagulation factor X)
- PDE8B (phosphodiesterase 8B)
- MYH8 (myosin heavy chain 8)
- GNAS (GNAS complex locus)
- PRKAR2B (protein kinase cAMP-dependent type II regulatory subunit beta)
- CDKN1B (cyclin dependent kinase inhibitor 1B)
- POMC (proopiomelanocortin)
- LYPD1 (LY6/PLAUR domain containing 1)
- NCOA2 (nuclear receptor coactivator 2)
- ASMTL (acetylserotonin O-methyltransferase like)
- CDK2AP2 (cyclin dependent kinase 2 associated protein 2)
- PRKACB (protein kinase cAMP-activated catalytic subunit beta)
- PRKAR2A (protein kinase cAMP-dependent type II regulatory subunit alpha)
- ACBD3 (acyl-CoA binding domain containing 3)
- PTEN (phosphatase and tensin homolog)
- MLANA (melan-A)
- STK11 (serine/threonine kinase 11)
- PRKAR1B (protein kinase cAMP-dependent type I regulatory subunit beta)
- PRL (prolactin)
- PNPT1 (polyribonucleotide nucleotidyltransferase 1)
- SMARCB1 (SWI/SNF related BAF chromatin remodeling complex subunit B1)
- PRKACA (protein kinase cAMP-activated catalytic subunit alpha)
- GNAI2 (G protein subunit alpha i2)
- GHRH (growth hormone releasing hormone)
- MITF (melanocyte inducing transcription factor)
- RAPGEF3 (Rap guanine nucleotide exchange factor 3)
- RET (ret proto-oncogene)
- NF2 (NF2, moesin-ezrin-radixin like (MERLIN) tumor suppressor)
- CCN5 (cellular communication network factor 5)
- SPTBN1 (spectrin beta, non-erythrocytic 1)
- GHRHR (growth hormone releasing hormone receptor)
- SYP (synaptophysin)
- PRKCA (protein kinase C alpha)
- FGFR3 (fibroblast growth factor receptor 3)
- TPM2 (tropomyosin 2)
- BCKDHB (branched chain keto acid dehydrogenase E1 subunit beta)
- MIRLET7B (microRNA let-7b)
- MC2R (melanocortin 2 receptor)
- KCNJ5 (potassium inwardly rectifying channel subfamily J member 5)
- EFEMP1 (EGF-like fibulin extracellular matrix protein 1)
- IGF1 (insulin like growth factor 1)
- NF1 (neurofibromin 1)
- ISG20 (interferon stimulated exonuclease gene 20)
- NKX2-5 (NK2 homeobox 5)
- NR4A2 (nuclear receptor subfamily 4 group A member 2)
- CA7 (carbonic anhydrase 7)
- CDKN2C (cyclin dependent kinase inhibitor 2C)
- PGLS (6-phosphogluconolactonase)
- TP53 (tumor protein p53)
- KCNJ2 (potassium inwardly rectifying channel subfamily J member 2)
- MKI67 (marker of proliferation Ki-67)
- CTNNB1 (catenin beta 1)
- CALB2 (calbindin 2)
- CLEC2A (C-type lectin domain family 2 member A)
- PTTG1 (PTTG1 regulator of sister chromatid separation, securin)
- PYGM (glycogen phosphorylase, muscle associated)
- GNAQ (G protein subunit alpha q)
- BCL2L11 (BCL2 like 11)
- MSH2 (mutS homolog 2)
- AHR (aryl hydrocarbon receptor)
- TRAF3 (TNF receptor associated factor 3)
- ANO1 (anoctamin 1)
- CYP11B1 (cytochrome P450 family 11 subfamily B member 1)
- MAP2K1 (mitogen-activated protein kinase kinase 1)
- LIG4 (DNA ligase 4)
